Organism: Homo sapiens
Source: MSigDB 2026.2.Hs, GO biological process

Members (60):
- NFATC3 (nuclear factor of activated T cells 3)
- SOD2 (superoxide dismutase 2)
- GATA6 (GATA binding protein 6)
- ENG (endoglin)
- EREG (epiregulin)
- MYOCD (myocardin)
- KIT (KIT proto-oncogene, receptor tyrosine kinase)
- NFATC1 (nuclear factor of activated T cells 1)
- ADM (adrenomedullin)
- MIR18A (microRNA 18a)
- EFEMP2 (EGF-like fibulin extracellular matrix protein 2)
- MIR100 (microRNA 100)
- RAMP2 (receptor activity modifying protein 2)
- MIR34A (microRNA 34a)
- TBX18 (T-box transcription factor 18)
- PDGFB (platelet derived growth factor subunit B)
- MECP2 (methyl-CpG binding protein 2)
- HES1 (hes family bHLH transcription factor 1)
- MIR1-1 (microRNA 1-1)
- MIR22 (microRNA 22)
- SRF (serum response factor)
- MESP1 (mesoderm posterior bHLH transcription factor 1)
- PIAS1 (protein inhibitor of activated STAT 1)
- HEY2 (hes related family bHLH transcription factor with YRPW motif 2)
- NFATC2 (nuclear factor of activated T cells 2)
- MRTFA (myocardin related transcription factor A)
- RCAN1 (regulator of calcineurin 1)
- EDNRB (endothelin receptor type B)
- SMARCD3 (SWI/SNF related BAF chromatin remodeling complex subunit D3)
- PDCD4 (programmed cell death 4)
- MIR221 (microRNA 221)
- OLFM2 (olfactomedin 2)
- VEGFA (vascular endothelial growth factor A)
- MRTFB (myocardin related transcription factor B)
- APLNR (apelin receptor)
- FGF9 (fibroblast growth factor 9)
- MIR140 (microRNA 140)
- FGFR2 (fibroblast growth factor receptor 2)
- HEY1 (hes related family bHLH transcription factor with YRPW motif 1)
- MIR199B (microRNA 199b)
- EDNRA (endothelin receptor type A)
- SHH (sonic hedgehog signaling molecule)
- MIR21 (microRNA 21)
- MIR15B (microRNA 15b)
- SIRT1 (sirtuin 1)
- MIR145 (microRNA 145)
- ITGA8 (integrin subunit alpha 8)
- NOTCH4 (notch receptor 4)
- GPER1 (G protein-coupled estrogen receptor 1)
- DNMT1 (DNA methyltransferase 1)
- QKI (QKI, KH domain containing RNA binding)
- NOTCH2 (notch receptor 2)
- CTH (cystathionine gamma-lyase)
- MIR125B1 (microRNA 125b-1)
- MIR26A1 (microRNA 26a-1)
- NOTCH1 (notch receptor 1)
- RBPMS2 (RNA binding protein, mRNA processing factor 2)
- FOXO4 (forkhead box O4)
- MIR424 (microRNA 424)
- MEF2C (myocyte enhancer factor 2C)

Set: GOBP_SMOOTH_MUSCLE_CELL_DIFFERENTIATION
smooth muscle cell differentiation
Exact source: GO:0051145
